Phenotype: peroxisomal morphology: abnormal
Species: Saccharomyces cerevisiae S288C
Database: Saccharomyces Genome Database phenotype annotations
Description: The size, shape, or appearance of the peroxisomes.
Child terms with annotated genes: peroxisomal morphology: abnormal (oleic acid) (3); peroxisomal morphology: abnormal (antimycin A) (1)

Genes whose perturbation gives this phenotype (41):
- ADO1 (adenosine kinase): null, systematic mutation set, peroxisomes are smaller than normal PMID:24722918
- ATP17 (F1F0 ATP synthase subunit f): null, classical genetics, increase in number of peroxisomes PMID:18445678
- ATP5 (F1F0 ATP synthase subunit 5): null, classical genetics, increase in number of peroxisomes PMID:18445678
- ATP7 (F1F0 ATP synthase subunit d): null, classical genetics, increase in number of peroxisomes PMID:18445678
- AVO1 (Avo1p): repressible, systematic mutation set, peroxisomes are smaller than normal PMID:24722918
- DIE2 (dolichyl-P-Glc:Glc(2)Man(9)GlcNAc(2)-PP-dolichol alpha-1,2- glucosyltransferase): null, systematic mutation set, peroxisomes are smaller than normal PMID:24722918
- DJP1 (Djp1p): reduction of function, classical genetics, small, less abundant peroxisomes, many with abnormal morphology PMID:7507454; repressible, systematic mutation set, peroxisomes are smaller than normal PMID:24722918
- DNM1 (dynamin-related GTPase DNM1): null, classical genetics, oleate induction medium (0.1% oleate), decrease in the number of peroxisomes PMID:16968746; dominant negative, classical genetics, abolishes fission resulting in aberrant peroxisome morphology and number with a single elongated per PMID:39788359
- FIS1 (Fis1p): null, classical genetics, oleate induction medium (0.1% oleate), decrease in the number of peroxisomes PMID:16968746
- GAA1 (GPI-anchor transamidase subunit GAA1): repressible, systematic mutation set, peroxisomes are smaller than normal PMID:24722918
- INO4 (Ino4p): null, systematic mutation set, peroxisomes are smaller than normal PMID:24722918
- LDB7 (Ldb7p): null, systematic mutation set, peroxisomes are smaller than normal PMID:24722918
- LPX1 (triglyceride lipase): null, classical genetics, morphology and quantity altered; vesiculated and quantity is increased PMID:18199283
- MDM10 (Mdm10p): null, classical genetics, peroxisomes are smaller than normal PMID:24722918; null, systematic mutation set, peroxisomes are smaller than normal PMID:24722918
- MDM12 (ERMES complex subunit MDM12): null, classical genetics, peroxisomes are smaller than normal PMID:24722918
- MDM34 (ERMES complex subunit MDM34): null, classical genetics, peroxisomes are smaller than normal PMID:24722918
- MMM1 (ERMES complex subunit MMM1): null, classical genetics, peroxisomes are smaller than normal PMID:24722918
- NPL3 (mRNA-binding protein NPL3): repressible, systematic mutation set, peroxisomes are smaller than normal PMID:24722918
- OAF1 (oleate-activated transcription factor OAF1): null, classical genetics, glycerol and oleic acid (YPGO) containing media, oleate induction of peroxisomes is absent; identifiable peroxisomes are much smaller than in wild-ty PMID:8972187
- PEX1 (AAA family ATPase peroxin 1): null, systematic mutation set, peroxisomes are reduced in number or absent PMID:24722918
- PEX11 (Pex11p): null, classical genetics, increased size and decreased abundance of peroxisomes PMID:7860627; null, classical genetics, enlarged peroxisomes PMID:7721939; overexpression, classical genetics, increased peroxisomal number PMID:7721939; 5 more
- PEX15 (Pex15p): overexpression, classical genetics, proliferation of peroxisomal and ER membranes PMID:9405362; null, systematic mutation set, peroxisomes are reduced in number or absent PMID:24722918
- PEX19 (Pex19p): null, systematic mutation set, peroxisomes are reduced in number or absent PMID:24722918
- PEX25 (Pex25p): null, classical genetics, cells contain few large peroxisomes in contrast to the numerous small peroxisomes seen in wild-type  PMID:12135984; null, classical genetics, enlarged peroxisomes; 0.15 micron squared or greater PMID:14517321; null, classical genetics, decrease in the number of peroxisomes PMID:21441307; 1 more
- PEX27 (Pex27p): null, classical genetics, enlarged peroxisomes; 0.15 micron squared or greater PMID:14517321; overexpression, classical genetics, small clustered peroxisomes PMID:14517321; null, classical genetics, decrease in the number of peroxisomes PMID:21441307; 2 more
- PEX28 (Pex28p): null, classical genetics, greater number of peroxisomes that are on average smaller in size and exhibit extensive clustering c PMID:12707309
- PEX29 (Pex29p): null, classical genetics, greater number of peroxisomes that are on average smaller in size and exhibit extensive clustering c PMID:12707309
- PEX3 (Pex3p): null, systematic mutation set, peroxisomes are reduced in number or absent PMID:24722918
- PEX34 (Pex34p): null, classical genetics, fewer, enlarged peroxisomes PMID:21441307; overexpression, classical genetics, glucose (0.1%), proliferation of tiny peroxisomes in limited glucose conditions PMID:31936501
- PIP2 (oleate-activated transcription factor PIP2): unspecified, classical genetics, glycerol and oleic acid (YPGO) containing media, oleate induction of peroxisomes is absent; peroxisomes are much smaller than in wild-type cells PMID:8972187
- RNA1 (GTPase-activating protein RNA1): repressible, systematic mutation set, peroxisomes are smaller than normal PMID:24722918
- RVS161 (amphiphysin-like protein RVS161): null, systematic mutation set, peroxisomes are reduced in number or absent PMID:24722918
- SEC39 (Sec39p): repressible, classical genetics, peroxisome size decreased PMID:19346454
- SNF1 (AMP-activated serine/threonine-protein kinase catalytic subunit SNF1): reduction of function, classical genetics, decreased number of peroxisomes with 1-2 per cell PMID:1356111
- SPC3 (signal peptidase complex subunit SPC3): repressible, systematic mutation set, peroxisomes are smaller than normal PMID:24722918
- SPF1 (ion-transporting P-type ATPase SPF1): null, systematic mutation set, peroxisomes are reduced in number or absent PMID:24722918
- TIM50 (protein translocase subunit TIM50): repressible, systematic mutation set, peroxisomes are smaller than normal PMID:24722918
- TRA1 (histone acetyltransferase TRA1): null, classical genetics, reduced number of peroxisomes relative to wt both before chronological aging and after three days in PMID:36315064
- TRE2 (putative zinc metalloprotease): repressible, systematic mutation set, peroxisomes are smaller than normal PMID:24722918
- VPS1 (dynamin-like GTPase VPS1): null, classical genetics, oleate induction medium (0.1% oleate), fewer, enlarged peroxisomes PMID:16968746
- YDJ1 (type I HSP40 co-chaperone YDJ1): null, systematic mutation set, peroxisomes are reduced in number or absent PMID:24722918

Further genes annotated to more specific terms (3):
- TOG1 (Tog1p)
- MPF1 (Mpf1p)
- CIR1 (Cir1p)
